Actin Cytoskeleton (GO:0015629)
Homo sapiens, Enrichr library GO Cellular Component 2026

Set type: genes annotated to a Gene Ontology cellular component
Resource: http://www.geneontology.org/

Genes (330):
CAPZA2 SWAP70 TRIOBP MYRIP POTEI APC2 ARPC5L TAGLN2 LIMCH1 ACTN4 DHX9 KLHL17 CATIP PPP1R9A HNRNPC PDXP USH1G WASF1 VASP MYO1B MSRB1 MYOZ1 ACTN2 MTSS2 TPM1
SHROOM4 CLIC5 GBP1 PLEKHH2 ANLN ARPC3 BIN2 FLNA ARAP1 MYO7B ZNF185 PALLD CLDN5 HIP1R SAMD14 SPRY2 AVIL RFLNB RAC2 ZYX KALRN WIPF1 TTC17 LLGL1 AFAP1
ACTRT2 MYO9A FAM107A ARSJ ABL1 BAIAP2L1 SCIN ARPC1B MTSS1 FHL2 BAIAP2 SPTB C10orf90 LUZP1 SORBS2 SEPTIN9 SPATA13 DNAJA3 LAD1 PARVB LMO7 ANXA1 RAPGEF3 SVIL PHLDB2
VIL1 DYRK1A SPTA1 RCSD1 CNN1 GJB6 ACTRT3 ADAM8 CFL2 FSCN2 ABL2 SHROOM1 LPXN ABRA MYO1G FSCN1 CDC42EP4 POTEJ CORO1A FLII TWF2 MYZAP MARK2 ARPC5 IQGAP1
SH3PXD2B TSC1 GYS2 PPP1R12A ARPC4 ACTA1 SPTBN1 POF1B GAS2 DIAPH2 CDH2 STK38L STOML2 CALD1 CAPZA1 MYLK FHDC1 BIN3 CAPN2 CORO2B ADCY8 SHROOM2 RDX ARPC1A AMPH
EZR INF2 SPTAN1 MYO1F MYO1H ARPC2 MARCKS RIGI DENND2A LANCL2 HAP1 CAPZB PEAK1 RAC1 ACTRT1 ALDOA MYO1E ACTR2 FERMT3 TEK LMOD2 GAS2L2 MYO1C DSTN ARHGAP36
ERC1 FMN2 TPM3 SIPA1L1 CARMIL2 ACTL7B AMOT SCNN1D CFL1 TLN2 HIP1 PDLIM2 MYO19 CORO6 PDLIM1 MYO1A CORO7 SRCIN1 ACTB VCAM1 SEPTIN7 CLIC4 HCK SPTBN5 CDH1
MYOT TM4SF19 MACF1 KIF9 RHOQ NCOA5 EEF1A1 ABLIM1 FILIP1 SH3PXD2A TMOD1 PLS1 FER DST LSP1 DBNL MYO9B ACTR3 LASP1 IQGAP2 LMOD1 TRPV4 MICAL1 ACKR2 SPECC1L
AIF1L PAWR MYH10 CDC42EP1 ACTN3 CTTNBP2NL PARVG PAK1 SYNPO2 GMFB PARVA POTEF FLOT1 WDR1 DIAPH1 FGR CNN2 MYO1D BIN1 KLHL2 SHROOM3 TWF1 ACTL8 KPTN COBL
SPTBN2 MYO5C MYO7A ACTA2 DGKH ABLIM2 SIGLEC10 KLHL20 CASK MYO15A ACTL10 DLC1 MISP PDLIM5 CAPG PLS3 PLEC SPTBN4 SEPTIN2 MYL2 MYOZ2 MPRIP FILIP1L CTTN DMTN
MYO6 GMFG PPP1R9B TMEM63B AMOTL2 ASAP1 NEXN PDLIM7 CORO1C ACTC1 SNCA TAGLN3 ARHGAP21 LIMA1 MYO5B POTEE WASF2 CORO1B DBN1 ACTL9 COTL1 AKAP13 ACTG1 GSN PEAK3
ABI2 VILL AUTS2 SEPTIN10 MLPH CDC42EP3 CD2AP PRKRIP1 TPM2 AHNAK SYNPO SMTN FSCN3 NHERF1 NEB WASL ADAM17 ACTG2 IFIT5 PDLIM4 MYOZ3 SLC2A1 KLHL27 OPHN1 GAS2L1
HAX1 RND1 ABLIM3 GAS2L3 CORO2A CNN3 ACTN1 LCP1 LIMD2 MYADM MYO3A DIAPH3 TPM4 FLOT2 AIF1 MYO5A MYLK3 WAS DAPK1 SYNPO2L ARHGAP6 FYB1 FLNB MYH9 TAOK2
ACTR3B DMD LLGL2 ACTBL2 PALMD
